microRNA: hsa-miR-19a-3p (part 3 of 3)
Species: Homo sapiens
Database: DIANA-TarBase v9

Targets supported by HITS-CLIP, PAR-CLIP, continued:
ATF7IP, SOCS6, DAG1, NUP205, ARMC10, PTTG1, ITPRID2, PTPN4, SYT4, GAREM1, TMX1, NDUFA7, NAF1, ASH1L, ASF1B, H2AC6, BCLAF1, PDS5B, PJA2, ZBTB6, PML, TRIM23, RIC8B, MBD5, NSD1,
SLC45A4, DYRK1A, GMPR, CFH, SPART, STK35, ZFYVE21, DNAJC27, CREBL2, AVL9, GLT8D1, CPOX, VEZF1, RCC2, KMT2D, RETREG2, GLE1, ULK2, HNRNPR, CRTAP, UBAP1, HS6ST2, MGAT2, PRCP, ARHGAP12,
IPMK, MTRF1, NAT10, SMURF2, RBSN, NUDT12, TRMT1, PEDS1-UBE2V1, DCTN1, RNF25, MYADM, KIF20A, FYCO1, TNFAIP2, IQGAP1, RAF1, NUP155, PHF11, GUCY1A1, PSEN1, UTP25, PHF13, TCEA2, NFIA, ZNF727,
GJA1, PER1, SLC29A4, RLF, ZNF441, CDC42EP2, PBX2, PAXIP1, APLP2, FAM50B, IER5, FRZB, PDRG1, SEC11C, CACYBP, PRP4K, ZMYM3, PIAS4, RBBP7, STRAP, VPS33A, RBM47, XPO1, SMG8, ARRDC2,
SEC11A, GAN, ZBTB20, UBE2G1, GTPBP4, SLAIN2, PPIB, UTY, LDAH, SENP2, RFTN1, TMEM117, UBXN4, ANP32E, TBCCD1, IPO8, HDAC9, ATPAF1, PSMC2, MAP1S, LIN9, ADRB1, SETX, CREB1, ERP44,
SLC6A11, CEP15, HNRNPK, TMEM201, ZNF646, SLC7A5, DLG4, STK24, MAP3K1, PBX3, ELF4, MSH2, AKIRIN1, ZBTB37, RABL3, ABCC3, GCN1, PCDH17, INO80, ARHGEF12, GATA2, HELLS, ADORA2B, RUNX3, RBMS2,
XPO6, KIF18A, COBLL1, TOM1L2, GOLGA5, PCM1, PEX5L, ABL2, ZNF680, H2BC5, NEK9, PHF6, GPR37, TMA7, TSPYL1, MFSD11, NXF1, SMC4, CDV3, CHMP7, MYC, SGMS1, CDC23, RSRC2, SMAD2,
NOTCH3, SDHA, ZFP1, EIF4G1, PRKDC, SESTD1, SMIM13, IKZF1, NPM1, CHM, PLOD1, PRKCZ, SFXN1, ENSG00000286235, ACTB, HNRNPA3, BAZ2A, MMD, PDIA3, KIAA2013, MTPN, STK10, PPP6R3, KLHL3, RNF138,
SESN3, HMGCS1, C2CD5, FAM219A, CIAO2A, SDHC, ZNF845, NR2C2, GNG12, UPF1, VPS13C, HNRNPA0, MRPS11, TAF4, PDHB, SRPRB, UBE2D3, ST3GAL6, HIF1A, ZMYM6, SPRYD4, MREG, CHAF1B, TVP23B, SACK1D,
TMEM135, TRAK2, ACOX3, TMEM179B, RAP1A, PANK3, CDK16, NME6, PITPNM2, MAPKBP1, SPRTN, SRSF4, TP53INP2, STXBP5L, CCNY, LMNB1, SLC66A3, PAIP2B, PPP2R3A, KPNA5, MATCAP2, CCDC88A, SCYL2, LANCL1, AHCTF1,
PLAG1, TMED9, SYAP1, CEP43, PKD1, PUS7L, TTC3, EIF4G2, ADGRB2, ZFAND3, EGR1, ZNF670, BAG6, CPSF2, XPNPEP3, DUSP5, PRMT5, EIF4E2, PRUNE2, ADO, WTAP, PIGS, ZSWIM6, UBE2Q1, ATAD2,
FAM111A, PELI1, CSF1, ADRM1, ABHD14B, GLIS3, TLR3, TMEM33, GIGYF2, FAM216A, AP5B1, MTCL1, RPS6KA5, TMBIM1, SAMD12, TMED2, RFX7, NUDT4, R3HDM4, ZNF264, ANKRD10, ZNF74, MAP3K4, RBM3, XRN1,
CCDC50, JMY, PPA2, KAT7, ENSG00000270299, NOAZFP, METAP1, RASAL2, EIF5B, DKK1, PRKCI, CEP55, FBXL20, HK2, ZNF615, ZNF562, ARHGAP5, TFRC, IFNGR1, ARL8B, ZNF780B, BMAL2, SECISBP2, DHX40, PCYOX1,
ZNF513, USP21, WDR44, KLF5, ZNF8, PRRC2C, PCGF5, UBL3, TOMM70, SSBP2, MYD88, RTL8C, XPO4, TCIM, DDA1, ITPR1, DCAF8, CLCN3, NCOA1, PDE3B, ITSN2, GCNT4, P4HB, MEF2A, TMEM165,
CCDC25, CACHD1, PLD6, DCTN5, DCTN4, MAP3K3, SNIP1, RAP2C, SP1, ITFG1, SHPRH, MDN1, CCNI, UBA1, MARK2, ATP2B1, FASTKD5, ZNF134, COL4A1, REST, JAZF1, EBF1, BCL7A, ATP6V1E1, MCM6,
GAR1, CAV1, PLEKHA2, DENND2D, EPHA2, MLXIP, PACSIN1, SON, DDOST, GALNT10, SMARCC1, SMIM7, ZDHHC13, YY1, BCL9L, FNTB, SOX9, SRSF1, USP9X, SLC6A6, ENSG00000285382, BMPR1A, MCM3AP, MCC, PLXNA1,
PSMD3, NEXMIF, RRM2, ZNF316, PBK, BAIAP2L1, CYBRD1, ABLIM1, NUB1, POGK, POP7, DDHD2, USF3, PCNP, ASCC3, FGD4, GSK3A, GABPB1, NRBP1, KIAA1958, PRKCE, DTL, MOCS3, MAP1LC3B, FAM222B,
TSC1, CAPZA1, CHSY1, MAPK14, DFFA, FLOT1, RIF1, KIF2C, MARVELD1, STEAP3, FAM13B, VTI1A, CDK17, HDAC7, FGF18, XPO5, LMNB2, PGK1, TRMT13, PTK2B, TPD52L2, USP16, PPP4R3A, PRKAG1, GRAMD1A,
IER2, MARCKS, BAG1, MGA, FECH, SACS, AGGF1, XIAP, ATAD2B, ATG4D, LRRK2, BAX, GALNT1, ATXN1, ZNF721, EPB41L4A, INTS6, CELSR3, SAMD8, DNAJC5, FOSL2, HSPA2, LYSMD1, ZNF638, ITPKB,
NECTIN2, HEATR1, PIK3AP1, ASB6, BNC2, TRIM2, PXDN, ZSCAN25, EXOSC2, MAL2, HERPUD1, CBY1, MCM2, LAMB1, CXADR, ZNF736, PAK2, BAZ1B, MTF1, GPAT4, CELSR2, RABGAP1, UBL7, METTL3, CDCA2,
RAB40B, DCUN1D1, PPP2CA, PUM2, DR1, NAALADL2, TLR4, HIVEP2, C1orf198, FAM107B, ZNF462, SPRY2, TACSTD2, SDC1, ROR1, SGPP1, TICRR, SCARB2, TRIM3, POGLUT3, SH3BGRL, CHAC1, HDIP1, MYB, VAPA,
PEX2, UBTF, PTPA, IGF2BP1, GRB10, ZNF431, PLPP6, WRNIP1, SELENON, ETV3, INTS14, CENPF, MYOF, ASB7, FMR1, GID4, PANK1, ZNF521, LRP6, AKAP1, FAM110C, ATAD3A, PRKAR1A, TSPAN14, B4GALT2,
RXRA, SRPK2, SLC25A44, DDX3Y, ADAM11, SERINC3, HSD17B11, DCK, EDARADD, MGAT4B, INPP5K, GLS, REXO1, PRPF8, C5orf15, SMCHD1, ENO2, SATB1, KBTBD7, SIPA1L1, EDN1, UBE2J1, TMEM184B, ZCCHC24, PRKX,
PHC2, RAB3GAP1, ECHDC1, MED1, SMG5, DOCK4, RANBP2, KCTD10, SNX29, ARFGEF1, HOXC8, ATP11B, LCLAT1, SDC4, RORA, MTX3, KIAA0825, KNSTRN, PCNA, SPATS2L, DCLRE1A, RAB11FIP2, TIMP1, PLAA, UBAP2L,
RNF41, SPATA13, DCP2, CA12, B4GALT1, PLXNA4, CERT1, LRRC34, BPNT2, PCDH18, NKX3-1, GRAMD1B, PTCHD1, IGF2BP3, UBASH3B, DPY19L3, SETD2, FNDC3B, NPFFR2, KPNA6, TSPYL2, MRPS22, VHL, ZYG11B, ATF2,
GDAP2, YME1L1, RAVER2, MORF4L1, TGM2, RAB5IF, SLC16A14, ESD, MAP1B, ANGEL2, SFMBT1, UBR5, MTA2, CDK5R1, LRRC7, REV3L, GALNT2, BACH2, EPC1, PNPO, ARMC1, SYNE2, NTN1, CENPI, MTMR4,
RSPRY1, FANCA, PDE10A, GPD2, MYRIP, VCP, GOLGA3, SH3RF1, ARNT, DDX1, BTBD7, TGFBR3, ZNF609, ARHGAP19, YBX3, AFTPH, BRD4, FAM135A, C8orf88, RNF19B, CENPN, DHTKD1, WDR33, COASY, RAPH1,
ATXN10, PURB, SLITRK2, RFWD3, MYL12B, NEK4, CLK2, ARL6IP1, COQ8A, ARLN, BMP2K, DDX17, GNPNAT1, B4GALT5, CHMP3, PSMD1, PPARD, DNAJB6, CHP1, C6orf89, LGR4, CCT6A, CNDP2, ZFP14, RAB3B,
PLPBP, ARFIP1, CPT1A, MGAT5, E2F4, RIOX2, ODC1, DNAJB14, USP36, TRAM2, HMGB1, RCBTB1, TMED10, SMN2, UBE4A, SEC22A, BTBD10, BRD10, AHI1, PEF1, ARRDC3, HPS6, MINK1, ASTE1, PKP1,
ZNF77, PSMC4, NELFCD, EPC2, FMNL2, CHTOP, LRRC58, KIAA1586, HERC4, DUT, IRGQ, RAB1A, BZW1, KIF5B, STX1B, AP4E1, VPS41, DDIT3, SCAF8, CAMSAP2, DNAJC6, CYB5B, UBXN2B, ZBTB18, GART,
HPS3, CUX1, ZCCHC8, PWWP2A, WWP2, NME1, STARD3NL, ATXN7L1, PPARA, DAZAP1, ATXN3, SEC61A1, CELF1, SCML2, CMBL, PRDM1, OGFRL1, RAB31, PSMA2, MBTPS2, LPIN3, MSANTD4, WASHC5, DTNA, PCMT1,
TSR1, AP3B1, PCDH7, PNRC1, ANKRD17, COX10, DOCK9, HSPA13, DDX60, MDC1, ATM, ADGRG6, TMEM45A, ZNF449, ARHGAP21, TMED7, LY75, ARHGEF3, GLG1, MCL1, SASH1, SERPINH1, SLC46A1, FBXO3, PIGA,
RBFA, DNPEP, RHNO1, SELENOT, PARP14, FHIP2A, FBXW11, RLIM, CAMLG, TNPO2, ID3, SREK1IP1, JKAMP, ABHD4, DCUN1D5, NUP50, BIRC6, LRATD2, YTHDC2, FOXJ2, PI4K2A, CSK, ETV1, ZNF639, RETREG3,
WAC, SNX4, MACROH2A1, YIPF5, STX16, CALU, DCC, CISD2, ELK3, FBXO48, SCRIB, PCGF2, SMCR8, IP6K1, NLRC5, FARP1, HSPA14, TPPP, PNPLA6, PPP2R5C, KRABD2, RALGPS2, STAU1, RHOBTB2, ZDHHC20,
FAM217B, MOSMO, EEF2K, STIP1, RNF220, SALL1, FBXO21, ZDHHC9, ACVR1B, ID2, LONRF3, TTBK2, FURIN, NDUFC2, VANGL1, PGD, PAFAH1B2, BRWD1, ZRANB1, TENT5C, MORF4L2, HLA-E, PPP1R3C, NRIP1, MB21D2,
MAEA, KCTD20, LRSAM1, FUBP3, MAPKAPK2, SLC30A7, DUSP11, YIPF3, CNST, SUCO, AKAP13, CITED2, FBXO28, MED13, AKAP5, CARD8, GOLGA4, PEX26, ATN1, TOP1MT, PLAU, NDUFB5, CAND1, ZC3H7A, STAU2,
PPP2R1A, CCN2, RBM25, MLLT10, VAMP2, DOT1L, COQ10B, BDP1, POLR1F, TTC17, POMK, CNOT7, RIOK2, B3GNT2, ZNF644, DDX56, ACD, SETBP1, HSPG2, NAA50, NEK7, ZFC3H1, NUP188, TBX2, KDM7A,
CAMSAP1, CCDC142, SBF2, NAXD, SLC6A9, RAPGEF2, SCD, CELF2, SLC19A2, HACE1, TXNRD1, RPP14, NUP35, LCORL, ASNS, KCNH5, NIPSNAP1, PUM1, HADHB, PPP3CA, MARVELD2, ZNF844, GON4L, PCNX2, HLCS,
HDLBP, WDR83OS, PTPRK, FIG4, DUSP6, RTCA, EFL1, LASP1, ABHD17C, ILRUN, PDIK1L, PTCH1, FNIP2, SV2A, H4C14, HMGXB4, RAB8A, GLCCI1, AMD1, ZFYVE16, TAP2, DHX33, CBL, NKTR, YTHDF3,
RPL7L1, ZC3H13, URB1, CACNA1B, YEATS2, RANBP17, PRDM10, FAM168A, RBL1, TMEM132A, MLLT6, RBM5, DCAF6, ALAD, CPA4, C11orf96, RNF168, PHF12, ZBTB41, ATP1A1, EPS8, FOXP1, KCTD13, ATMIN, ELMOD2,
KDELR1, OSBPL8, SPRING1, ERGIC1, MRPS7, NOC3L, MICAL2, UBA6, PHF14, ABHD2, PHLDA1, ZKSCAN1, ATP6V1C1, UBE2E1, DNAJB11, RBBP5, ZNF224, VMP1, TTI1, IPPK, AAGAB, CHML, SF3A2, PTAR1, TMEM192,
MTBP, PHC3, CPNE1, CLSTN1, BCL2L2, MCM8, IPO7, PLCL1, LIMA1, ADI1, MRRF, SAMTOR, SMURF1, OTUD6B, MLLT1, FLOT2, AURKB, FAM219B, NEMP1, GPATCH2L, PALM2AKAP2, NR1D1, PARVA, UBE4B, MACO1,
SRRM2, CLTA, ANTXR2, PCDHA9, PABPN1, FANCD2, GIT2, CEBPG, PMPCA, LRRC59, E2F3, KRIT1, NUP160, STRN3, UTP6, WARS1, SYT1, ZBTB14, GMPS, NINJ1, TMEM60, GDI1, RTRAF, TENT4A, LEO1,
ISCA2, MAT2B, CLASP2, TNFRSF1A, ZKSCAN4, SC5D, MRPL30, CPEB2, SNAPIN, FBXO41, SHMT1, EIF1AD, ADNP2, CUL3, SNX27, LAMA1, GET4, MAPRE3, ANKRD52, ACSL3, ACTR2, NCOA3, RBAK, SLITRK1, SF1,
STK38, ACADSB, U2AF2, CHD8, TDG, AUH, EPRS1, EYA4, DHPS, VSIG10, CSDE1, TMEM11, TRIM39, SLC7A1, HADH, ELOVL4, ZNF138, ABHD13, GMFB, MEX3C, DSG2, FARSB, PROSER3, KIF15, NSA2,
GABARAP, OAS3, ZNF526, TIMM23, TMEM250, HBEGF, EBF3, ZDHHC6, MT-ND1, PRKRA, CEPT1, UQCRFS1, ZNF654, TFDP1, ZNF407, CANX, DDX42, HAT1, NHLRC2, CLUH, TMF1, GLI2, TPR, TUBA1A, LMLN,
PCDH19, CHEK2, REL, LYPLA1, DHX29, PCDHA5, CCDC6, ARL5A, NAP1L2, RPAP2, ZNF121, ETV5, APBB2, MICU2, TMEM127, CINP, LRP10, KTN1, HERC2, TTC14, CIT, STAM2, ZFX, PRRC2A, USP47,
LIN54, RASA2, RSRP1, TEAD3, TACC1, LSM8, MRS2, SMARCAD1, GINS1, DIP2B, ADGRA3, BRAF, RBM38, FUS, PLA2G12A, PRICKLE2, CEP350, NEURL4, ZNF268, SERINC2, ABR, KLHL11, BBS10, LMAN1, SLC4A7,
COX11, DHRS7, FBXW2, C4orf46, ACSL4, PIAS3, STK3, RPF1, FAM20B, REPS1, SLC25A5, AGRN, ZNF746, TALDO1, CCDC137, SPTY2D1, MAP9, RNF34, RARG, ZFHX4, PAX9, MAT2A, WIPF2, MED31, RAP1GAP2,
ANKRD11, SYNM, WIPF3, TGFBRAP1, RWDD3, SLC38A2, SUPT16H, WWC1, POLR3C, FBXL17, ACTR10, EDRF1, CDK13, ARL6IP5, WNT7B, PANK2, UQCRH, TPP1, PLK3, NOP14, TASOR, CASTOR2, EIF4E3, PLAGL2, RBM14,
CCZ1, FLII, HNRNPF, JAK2, SP4, COL9A3, HELZ2, LZIC, CBX5, STAT5B, PALS1, XPO7, CSNK2B, RCAN3, LRCH1, SMPDL3A, HNRNPA2B1, NR3C1, EFCAB14, C22orf39, MBNL3, C3orf70, ZFP37, MPC2, KLF4,
PDIA6, TSPYL5, SEC23IP, ZNF280B, FDFT1, TRA2B, B3GALNT2, GPATCH8, ACVR1, FKBP9, NOTCH2, LGALSL, FBXO8, SLC11A2, PDE4B, UBR3, RBM10, HINT3, SENP5, CARNMT1, NUCKS1, FABP3, NLGN1, PRTG, TENT5B,
ADCY9, CMTR2, DSP, KLHL20, LRRC8B, GNPTAB, ENC1, SH3PXD2A, GIGYF1, INSIG1, SLC25A3, ERMP1, ZNF655, MSN, RIN3, LAMB2, DSEL, BMF, PLEKHA3, SMOC1, TRIP10, SPIN4, ATP2A2, KIAA1217, STARD4,
RBFOX3, SYNRG, TGFB2, SAV1, CMYA5, SARS1, SRF, CNOT6L, ELAPOR1, SLC12A6, NUP153, TSLIG3A, MOCOS, RALGPS1, SLC2A1, CREBRF, TESK2, TFCP2L1, PKM, NDUFV2, RDH11, NFYC, ZNFX1, ZDHHC3, LIMK2,
STARD13, TK2, ZNF180, FGFR3, MIS18BP1, XRN2, PPFIBP1, TTLL12, TSLIG3C, MPHOSPH9, FRMD4A, MTMR1, ZBTB34, IL17RD, TMEM254, SLC30A6, PPAN, HIPK3, CLSTN3, CSTF1, LRIG2, HELZ, NBEAL2, ANKFY1, SRRD,
TM2D2, PRPS1, RNF19A, PTK2, C1QBP, GPN3, TARDBP, EIF2A, ZBTB38, EMC8, SUN1, PHAX, LDAF1, ARFGEF2, SUMO2, IDH2, DRAM2, IMP3, INHBB, TCAF1, NIN, TIAL1, SRC, NNT, PI4KA,
ENPP5, NUS1, COPZ1, ANKRD13A, SLC12A7, IREB2, TLE3, TMPPE, PLPP5, RINT1, NOM1, PCNX1, PFN1, MYL6, LGALS3BP, ZNF426, SLC38A1, PPP4R3B, ORC2, EIF4A1, SGK1, MAP4K5, UNG, CHMP1B, GTF2H1,
OSBPL9, GSK3B, SPTBN1, FAM162A, NT5E, HOMER1, ZCCHC14, SKP1, BTAF1, KLF12, MKNK2, RBM27, TP53INP1, DDB1, USP46, GTF2B, LPCAT1, GOLGA1, ELP4, SNX2, NRBF2, TRIP11, GCC2, SLC44A2, HIP1,
NUF2, TIAM2, PRDM2, ZNF254, TRAPPC13, PDS5A, USP20, MSANTD7, SRCIN1, RAB2B, CTBP2, ADNP, FN1, PAWR, MOSPD2, BAHD1, HMG20B, BID, CSF3, YWHAB, EPM2AIP1, RNF10, STK26, TMEM209, KCTD5,
STING1, DOCK10, HSPH1, PRPF38A, ACLY, NRP1, CAP1, GNS, MAFF, CD99L2, HNRNPH2, HIPK1, TXNDC5, ZNF827, TMEM168, BLTP2, TES, TEX2, CWC22, RTL6, TCEAL1, MYO10, ME2, SIX4, EPS15,
SPOPL, ZNF219, TANC2, PDCD1LG2, JTB, EXOSC1, MTERF3, PDE8A, EXO1, RFFL, SLC27A1, DDX46, NFE2L1, TUBB3, GRK3, SRSF7, ESYT2, FRS2, PEG10, PRR12, TBP, TSC22D1, CERS6, RMND5A, UBE2T,
USP37, PRPF4, TRRAP, ALPK3, RELN, DTX2, SLC25A6, ZC3HAV1L, KLF6, BRD3, TOPBP1, GPR137B, HEG1, RAB3IP, LOC128125822, MAP3K2, LETM1, COMMD10, WDR48, CAPN7, IQSEC1, CBFA2T2, UGCG, RB1CC1, TMEM214,
KANSL1, MIER3, ZNF791, DNAJB9, DNAJB1, TRIM28, CDK18, SLC35F1, SRFBP1, ZKSCAN8, HM13, DPYSL3, CKAP2, VPS13A, C19orf47, MAST2, CFL2, ZNF445, PSMD9, TOB2, SLC10A7, ARHGEF10, TNIP1, USP8, NR1D2,
SIRT1, SEC62, KPNA1, CCDC93, LAMA3, LRPAP1, CRTC3, KRR1, ERLIN1, PPP2R2D, METAP2, CSNK1E, PPP3CB, LRCH3, ANKRD12, MYH9, POLR3E, CCND2, PPRC1, FZD4, RHOBTB3, RPS5, ERO1A, PTBP3, PAN3,
SNRPB2, FAR1, FBXL5, MYO5A, ZNF337, KIF13B, ZFP36L2, CDC73, ATG3, FMNL1, DMXL2, EIF1, FHIP2B, CD2BP2, NAA30, IL15, KPNB1, NETO2, ARK2N, TOR1AIP2, EPCAM, ZNF10, PRC1, DENND6A, ZBTB47,
UBE2O, MYO9B, APEH, RNF24, LRIG3, BABAM2, KRT8, PPP2R5A, NFIX, RNMT, TMEM59, HUWE1, PLPPR2, ARPC2, YIPF4, NPLOC4, PSMB6, YWHAG, ARL14EP, IVNS1ABP, THOP1, FAM117B, KPNA4, ANXA7, SLMAP,
PHF3, HACD2, PHTF2, SLC5A3, TRAPPC4, HIBCH, STARD7, RC3H2, CYB5R4, CSNK1D, ARL1, NAV1, HSPA4L, PLEKHA6, PFDN5, RPN2, BBS2, DMXL1, PRNP, CBX3, MRPL19, ALMS1, QTMAN, ATXN1L, HERPUD2,
C2orf68, ZNF592, MTMR12, ZNF329, ZNF710, PIK3CB, RBFOX2, DAD1, LATS1, ACVR1C, ZMIZ1, UGDH, DNAJC3, SEC16A, ZNF516, DYRK2, EMC2, PDE4D, TNPO1, SHC1, GAK, TXLNA, ZFR, ZNF92, EFR3A,
CEP192, RPS6KA2, SMG7, RUSF1, SUDS3, FOXO3, ZNF460, ATP13A1, ACVR2A, PTPRB, PSMD12, GMEB2, GPHN, NDUFS1, KMT5B, HEXIM1, HEATR5A, YPEL2, SQSTM1, MMGT1, TRPS1, CMC2, EEA1, TRAPPC8, BMS1,
ERBB3, GNAQ, CBFA2T3, KLF2, DYNLL2, DAAM1, NKRF, MAML1, SEC24D, C7orf25, CHTF18, ZNF804A, MDFIC, TMEM50B, DEPDC5, SLC9A9, ELF2, CSRNP2, GADD45A, KHDC4, MAPK6, TOMM40L, SERBP1, EMC7, SLF2,
IDH1, PTN, KLHL42, WDR47, IMPA1, ABRAXAS2, VEZT, ANKIB1, ARCN1, RAB2A, BRAP, PTPN14, TFPI, ELMO1, SCD5, C8orf76, NR1H2, IDE, ECD, SLC39A9, SNRPD1, ARHGAP17, HES1, ANKRD28, SLC71A1,
RSBN1L, LMBR1L, TNFRSF10B, UQCRC1, FBN1, LPP, HK1, SOWAHC, DDHD1, DOP1A, WDR20, HADHA, RIN2, VAMP4, NOA1, ZNF260, LUM, TOP3A, CARM1, DOCK5, PDE5A, MED13L, KANK1, ARIH2, HSP90AA1,
LAMP1, RERE, FLCN, DIPK1B, SIRT5, U2SURP, POP1, CNTFR, IGSF3, PDK4, LZTS2, MPRIP, RARA, ARAP2, HNRNPDL, DCAF1, RAB5B, FAM43A, HNRNPM, BROX, TSTD2, MBOAT1, NAPEPLD, POGZ, XRCC5,
CEP41, DCAKD, OSGEPL1, DESI2, ARGLU1, SAP130, CCDC174, PPP1R9B, TOB1, VPS13D, RHOT1, AUTS2, ATG16L1, DDX5, GRHL2, MKRN1, CDK2AP1, TGFBR1, SRRT, SLC31A1, SMPD4, HSPA1B, PDE3A, ID4, SLC29A1,
ITGB1BP1, NSUN3, C11orf24, RAB8B, PCF11, ARHGAP29, GPR180, CAPRIN1, ZNF664, RAPGEF6, RPA2, EGFR, GPRC5B, KIAA1671, DHX36, SLC7A6, CHTF8, FAM169A, WDR26, CDK19, HECA, CCAR1, MARCHF7, GRB7, SCYL1,
AKAP12, PGAM1, SLC36A4, HSDL1, TM2D1, WNT3, C21orf91, FERMT2, UBN2, PLEKHH1, FBRSL1, ENOSF1, SLC2A3, ALG13, ERCC6L2, FAT1, CSNK1G1, PDE7A, ABHD10, EFHD2, MAIP1, TBC1D22B, TMCC1, ORMDL3, ROCK2,
GTF2A2, CRAMP1, TBC1D22A, VPS35, RNF167, F11R, PDE12, SLC44A1, ADCK2, SLC16A7, NUDCD3, SLC67A2, PGM2L1, PTBP1, MIDEAS, B4GALNT1, EXT1, CNIH4, TRMT5, ING4, TPX2, SAMD4A, TMEM109, SMC1A, ATRN,
LEMD3, NFKB1, ENTPD1, G3BP1, MALT1, EWSR1, PATL1, SPTSSA, SNX16, COX6B1, ICE1, PSMD11, PKN2, SLC1A2, RAD50, EVI5L, VCPIP1, UBR4, FHIP1A, IRS2, TADA2A, CTSL, SEC24A, PHLDA2, LARP4B,
USP7, MID1IP1, NAP1L1, FSBP, NFATC3, PMS2, GPM6A, TRIP12, WIPI2, SETDB1, HCFC1, MED17, TLK1, MBD2, SENP1, BMP2, KPNA3, SPTLC2, EMG1, ZWILCH, ENSG00000286268, THUMPD1, CDK5RAP2, HHEX, ARF3,
DDX21, SET, NAB2, FOXJ3, EMC1, TBC1D13, TJP1, ACTR3, IRF2BPL, ZNF598, ATG9A, TNS3, DHX8, RXRB, POLE, DICER1, KCNJ2, GPCPD1, SLC35B4, ARHGEF5, MRPS23, PI15, RBM26, IGF1R, ARF6,
PXYLP1, KGD4, LMTK2, BANF1, TNFAIP1, NCBP2, GDF15, UBE2I, NFIL3, POLR1B, NPTX1, ITGB5, PKD2, ENTPD5, TMEM167B, RBM19, ACVR2B, ZNF805, TBL1XR1, TAOK1, EIF4B, LUZP1, TMEM39A, POMGNT2, RCL1,
E2F6, PNN, ZNF451, LIN7A, JMJD6, PHLPP2, EHMT1, EIF3M, ZNF708, AP1G1, ZDHHC7, DEGS1, FOXF2, PUS3, PRRC1, CCNDBP1, BRIP1, CLPX, PAPOLA, KATNBL1, ZNF292, TAF5, PHLDA3, DTWD1, THBS1,
USP1, LTBP1, EEF2KMT, CRYBG3, ELF1, CRY1, APLP1, TBL1X, H2AZ2, MINPP1, APPL1, BRI3BP, CRBN, EDIL3, YRDC, RECQL, PRDX6, FN3KRP, FZD3, MRPS30, AJUBA, NLE1, IER5L, EPDR1, DYNC1H1,
KATNAL1, MRPS21, MED14, CSNK1A1, VIM, ABCC4, DOLPP1, RGS1, APP, BAG5, STK4, RDX, ARFGEF3, PIGZ, HLTF, TAF4B, KLF9, SLC35A2, CLDND1, PRDX1, CHD5, ABHD18, DENR, CSMD1, EMP2,
SMAD3, DUSP4, NADK, SEMA4C, GOLT1B, CD276, CHERP, NAB1, PCNX4, CDKAL1, SELENOK, PTGFRN, RPF2, COLEC12, ATOSB, STX6, ABCE1, FRYL, ZC3H12C, BRD1, SUFU, KLHL36, HSPA1A, DLG5, PPT1,
UNKL, IL2RB, TM7SF3, ZNF468, WDR3, RREB1, MIGA2, HMG20A, PDIA4, UBE2A, NEDD9, YES1, DPP8, NDUFAF6, COPS7B, NET1, IPO5, CD200R1, SBNO1, LMO3, RAB7A, NUAK2, RASSF5, ATG5, TAF2,
NIPBL, MOV10, TMPO, CDCA4, ABHD17B, ATL2, UBQLN1, SOX12, MRPS35, SOCS7, ELL, CLASP1, SACM1L, UFL1, ZCCHC2, RBPJ, ZNF672, NUP54, ZC3HAV1, FIGNL1, MRPL9, CPEB3, SMARCD1, TRIM71, WASL,
BHLHE40, GPR27, UGT8, QSER1, SNRPA, TCF7L1, TEAD1, ARL4A, SLC2A13, C1QL1, SLC25A40, MARF1, ZNF766, LATS2, INTU, HECTD4, BNIP3, MIDN, CARHSP1, NCKIPSD, SLC4A8, RAB22A, ZCCHC3, PITRM1, MTLN,
STIMATE, ECHS1, FBL, NEO1, MAVS, EP300, CPNE3, DNM1L, SPARC, CCDC86, TIMM50, MORC2, ZBTB33, SLK, MEGF9, SCN1B, POU2F1, NSMCE2, SF3B1, PITPNM3, PEX11B, HCCS, GPR107, PPP6R2, TMEM248,
RRP36, TGIF1, MYO18A, SPCS3, SUPT6H, HNRNPL, RHBDF2, STK39, ATG101, CADM2, CKAP5, FAM177A1, TNKS, LRP1, MBOAT7, NPHP3, PLK4, ITGA5, ARHGEF18, SAP30L, NCK1, RPL4, BCL9, SELENOF, ANAPC16,
MZT1, FBXO30, ANKRD33B, KIF13A, COG1, ZFYVE9, GDE1, JDP2, SEPTIN7, SH3BP4, STXBP5, G0S2, SLC6A1, SHCBP1, NCAPD2, CADPS, INSR, EEF2, LPXN, BRWD3, PSD4, SLC1A5, AAAS, LTN1, UVSSA,
SRSF5, MON1B, ATXN7L3B, ASXL2, POLE3, EXOSC6, MEX3D, RNF13, WNK3, DCAF13, LRP12, FAABTP, RAB11FIP1, RNF44, PLEKHF2, SNX30, ACTL6A, PPP1CB, CCNB1, CNOT8, TXNDC12, HAPSTR1, CERK, SND1, LRBA,
ANXA1, LAPTM4B, EVI5, FBXL16

Targets supported by HITS-CLIP, PAR-CLIP, qCLASH (143):
ADSS2, AGFG1, AGO2, AGPAT5, ALG2, ALG3, ANKRD13C, AP4B1, AQR, ARHGEF26, ARL8A, ARPP19, ASAP2, ASPH, ATP11C, ATP6V0D1, B4GALT6, BCL2L11, BPTF, BRK1, BTF3, CACUL1, CASP2, CBX6, CCND1,
CD164, CD46, CDC42BPB, CHD1, CIP2A, CLIC4, CLPTM1, COPB1, CRCP, DBF4, DCBLD2, DEPDC1, DNAJA2, DUSP7, EEIG1, EIF4A2, EIF4EBP2, ELL2, EREG, F3, FAM91A1, FASN, FJX1, FLNA, FOSL1,
FOXO1, FTL, GABARAPL1, GET3, GFPT1, GRSF1, HIF1AN, HIPK2, HMGA2, HNRNPLL, HSPA8, IGFBP3, ITGB4, KDM2A, KDM6A, KMT2C, LAMTOR1, LONRF1, MAP2K3, MAP3K9, MAP4K3, MIGA1, MINDY2, MT-ATP6, MT-CO1,
MT-CO2, MT-CO3, MT-CYB, MT-ND4, MTCL2, MYCBP2, NCKAP1, NFAT5, NMT2, NPEPPS, NR6A1, NUFIP2, NUP210, PABPC1, PGGT1B, PHAF1, PRKAA1, PRKACB, PRRG4, PYGB, RAB18, RAB21, RABGGTB, RARS1, RBM33,
RBMS1, RICTOR, RIMOC1, RNF139, RPL14, RRAS2, SECISBP2L, SEPTIN10, SF3B4, SFT2D2, SLAIN1, SLC35F5, SLC6A8, SLC7A11, SMARCA5, SMARCD2, SMG1, SNX17, SNX5, SOCS3, SPIRE1, SRGAP1, SS18, STX12, TASOR2,
TET3, TGOLN2, TMEM106B, TMEM43, TOGARAM1, TRIB1, TRIO, TUBA1B, TXLNG, TXNIP, UBE3C, USP12, USP14, VMA21, WNK1, YTHDF1, YWHAE, ZFP36

Targets supported by HITS-CLIP, qCLASH (36):
ACTN4, ADGRB3, ARL4C, C6orf132, CALM3, CAMTA1, CARD10, CD24, CNKSR2, DGKH, DIAPH3, DKK3, EIF3CL, GBP3, GUCD1, HIC1, ITGB3, MBD4, MTURN, MYCL, NIT2, QARS1, RASA1, RNF115, RPL29,
SEC22B, SEC63, SH3BGRL2, SLC1A1, SLC25A46, SRP9, SSH1, SUGP1, TMEM178B, TRIOBP, TRUB1

Targets supported by Luciferase Reporter Assay, qPCR (1):
RAB13

Targets supported by PAR-CLIP (867):
PFN2 RYK CHFR DIPK1A RIPOR2 CLEC2D SP100 CREB3L3 ZNF525 C4orf33 SRPRA CGGBP1 FADS2 PRCC B4GALT3 ZNF518A L3MBTL1 TANGO2 BLOC1S2 ITGAE ZNF250 IRF1 JCAD CBFB DSC3
ZNF519 FOXP4 INTS9 NAPA POLE4 SHROOM2 JCHAIN CHAMP1 ZNF273 TRPC5OS PHF8 ANO1 TCL1A CHST2 POLR2A ITPA DPH6 STMN1 LZTS3 NUDCD1 GNPDA1 ANKLE2 NRG4 GGH KLHL28
RPS3 KLLN FCF1 B3GNT5 COCH ZNF624 UNC45A OAZ1 POLQ SERGEF SLC10A4 ADD2 HELB RBMX PKN1 CHCHD3 IRAK1 MAX SLC36A1 INHBA METTL13 SMAP2 PDCL MSMP APTX
RIPOR1 ZNF808 SIX1 MRPL41 AMMECR1 PLK1 ZNF26 MCRIP2 TIPE1 STAT6 C12orf75 MED8 CMPK1 NOL7 TMBIM6 IFI44 VDR P2RY2 HMGCR SNX9 C2orf69 ZNF320 CAST ZNF717 ATP13A3
NUCLEOLIN TIMM13 CD69 AQP2 ERRFI1 WNT10A ANO10 SINHCAF WDR77 RTN4R TAGAP TNFRSF11A DSC2 MEOX2 ZFP82 PTCD1 AOC3 C1orf52 MTERF1 TAF1 GCH1 CXCR4 KPNA2 DEDD2 ZNF223
KLK6 FNTA RPS13 ZNF695 SMYD2 AP3M2 GRK6 TPRA1 NHERF2 ELOC RPL27A MECP2 CA13 POU3F2 TPD52 GPATCH2 SYT6 GCLC DAP3 AAR2 LYPLAL1 SWSAP1 URGCP TEAD2 ANKRD54
SEMA7A ZNF2 CCR5 HCN4 BET1 JMJD8 NHERF1 SMIM17 NAA11 TRIT1 DSG1 MTIF2 ENSG00000204422 CRMP1 PASK VRK1 PARPBP RXFP1 ZNF718 SERPIND1 ACAA2 EOLA2 ATXN2L RTL8A RNF149
CTNNA1 CHCHD10 PLPP3 TEF METTL8 STMN3 BOP1 RPS14 BCL3 ADAP1 NUCB1 DNAAF2 DDIAS ZNF614 RPS4X C1QTNF6 LAMA5 SPDEF ANTXRL SIVA1 ARHGAP45 KBTBD3 RIPK4 MICA FBXL3
PCYT1A PPP1R15B KDELR2 FYTTD1 CSNK2A2 TKFC C18orf54 ANXA4 TM4SF1 SEC61A2 SF3B5 DNASE2 ZNF621 CSTB POU2AF1 EXOG SDR16C5 GMPPB STK11 AL590132.1 LSG1 MAP4K1 ENSG00000284512 DOC2B CD4
HSD17B4 MS4A1 PPIF EIF2AK2 ZNF83 PARP3 CDADC1 F9 SOS1 RESF1 CDIN1 SH2D3C TSPAN3 CAD PES1 JMJD1C NDUFC1 CASP10 EBNA1BP2 PARD6B FGR NDC80 MEPCE MX1 POFUT1
KIF12 RPLP2 TPRKB ANKS6 TEC PNKD PERP RNASEH1 PHB2 EPSTI1 PPP3R1 ZNF587B DNAJB4 TNIP2 HS3ST3B1 GTF2F2 DNAJA3 CD84 USP13 PRPF3 EGLN3 SAE1 MAF AEN NGRN
RBM4 KLHL33 N4BP2L2 SRGAP2C LMBRD1 COX7A2L RNF111 ROS1 NKIRAS2 IL4I1 MED30 GOLGA7 SLC34A1 DUS2 MITD1 ZNF700 BLZF1 LIMD1 TBX18 MTARC1 MMS19 LIN28B GPAM CDKN1A TMEM156
ZNF37A RUNX1 PLEKHA8 STS DCAF17 CREBZF TMEM41A TBX19 N4BP3 KRT81 SELENOI KLHL7 ZNF497 CREB3L1 RDH10 RNF38 ADCY7 C22orf46P GLP2R CYP7B1 CCM2 ETV4 MCCC2 HDAC5 BCL2L12
PCDHB2 TRIB3 DCAF7 COQ2 STK11IP DCTD ST13 DAZAP2 FIRRM JAGN1 TRIM52 OTUD4 PPP1R26 ZGRF1 TPM1 HDAC2 RBM6 WDR90 GINS3 NDUFB10 RPL23A ENO1 HSBP1 RFC3 CTSC
SNED1 MRPL10 PRPF18 DIPK2A CXCR5 SHISA5 ZNF90 ZCCHC7 ZNF862 TOMM7 LTO1 ACADM CBLN1 BSG SAMSN1 KIRREL1 GATD3 GRIN2D TMEM182 FAM53C ATF6 NCSTN SOX5 TMEM260 NOP10
NDEL1 STMP1 GTSE1 SFPQ NEU3 CCDC77 KMO RTN4 BORCS5 GCNT2 EXOSC7 GOLGA8B SLC60A2 CNTROB CIAO2B PARP6 CHEK1 CDCA8 APOL6 BTD CLN5 PCDH10 KLF13 ZNF544 AFAP1
CXCR3 FARSA MUC1 MUC5B TFB2M IGSF9 TUSC2 TMEM68 RASSF8 EOLA1 TRPC3 MUL1 PEX12 FXR1 ZNF227 ELMO2 EXOC7 ENSG00000285526 RAB11FIP5 TMEM138 JRK ZNF347 PGAM5 CASP8AP2 CCDC43
PRSS8 NECTIN1 ZNF724 NR5A2 CCNL1 ENOX2 EMILIN2 NHSL3 PTMA CYCS TMEM25 CSF2RB DONSON GCNT1 MRPS14 CKAP4 NME4 NRP2 PDP2 JAK3 CXCL6 SCARB1 NUDT19 SASS6 CYP4F11
FAM234A ILF3 ETNPPL XYLT2 WDFY2 PCLAF AMPD3 OTOGL PPCS NDUFS2 DCPS PDZD11 PSIP1 ZNF91 ATOSA FAM167A TRIM65 ZNF473 SBF1 CASP8 CRYGS IL21R IRF8 FAF2 TRIM4
RPL19 DDRGK1 ST3GAL3 RCC1L DRC4 ZSWIM5 ACTG1 TOLLIP PABPC3 MST1R NPRL2 PIP4P1 ZNF22 PFDN2 IFI44L HYCC1 FARP2 NIP7 SUMF2 TROAP TAF6 MRPS25 PPP5C THAP1 DHX58
ZNF800 UBE2E3 TMEM52B ZNF789 FUNDC1 BACH1 RAG1 AP1G2 CHMP4C SOD2 MZB1 SDR39U1 FAM218A ZBTB35 VPS26C NDUFB4 RNF125 CYSTM1 MRPL49 TMCO1 NUP42 CFAP298 PUF60 CCDC12 DIAPH2
PI4K2B GPR157 C19orf12 FHDC1 PSMA7 TMEM64 TMEM94 SLC35A1 MYO19 CCNQ SIGMAR1 STAT5A TRNP1 ROGDI MAZ PRR14 PFKM TNFSF14 DIS3L2 SOCS2 CDR2 E2F2 TCF25 TMED4 ZNF416
ONECUT3 PCDH15 RPL31 PRKRIP1 POLI SMIM12 S1PR1 ETFRF1 MYBL2 GSE1 CDC42EP3 ABCF1 FBXO31 TRIM22 FAM117A RPS4Y1 PSMC3IP APIP SUMO3 TBC1D20 FAM241A ZNF283 ZNF324 H3C12 ZXDC
PIK3C2A AP1S3 HNRNPU NREP XRRA1 ZNF333 CIB1 UBC TRIM26 CGAS ARPC1A PCTP GSTP1 CXorf38 SNX1 MYO3B RARS2 ZWINT PDP1 AICDA CD151 SRP14 SGO2 SPHK2 ESCO1
COG8 TEP1 NIFK NFKBIA MED6 HDDC2 CDC16 NPC1L1 GTF2F1 TUT1 CLDN11 AP1S2 ARL10 CIAPIN1 ATXN7-1 HS3ST3A1 FLI1 ACIN1 KDM4B NCAPG DAB2 PDE4A OGG1 PGBD1 SERTAD2
RNF123 LAMC2 UBE2D2 TMEM161A ZNF398 TXNL4B ATF4 CCNF LRRC8C ADAM19 THAP5 CCNG2 CENPP RPL39 ZEB1 IP6K2 RAB14 MGST1 ABCA13 CENPT RBBP8 SERPINB5 SSR2 PA2G4 C9orf78
BCAP29 EAPP DALRD3 GCC1 POLR3K ILDR1 ZNF765 KICS2 ZSWIM1 KLHDC7A PIM1 SHROOM1 TIGD4 ICOSLG SYVN1 SACK1F KLHL12 NKIRAS1 RUNX2 RAD54L2 ZFP30 BASP1 TRMT10A MCMBP GPR160
FASTKD4 HDGF AZIN1 SDHB IFI16 DDX51 INAVA CIC RNF6 GDAP1 SLC48A1 IL2RG STOX2 VGLL4 GRK2 F8 BRPF1 ATF7 CPPED1 PARP1 BANK1 IDO1 PEX5 DNAJC24 GOSR2
BIRC5 MAMLD1 SMCO1 ZNF384 F8A3 AFG3L2 TCF20 POGLUT1 TEX15 LGI3 TERF2 EDA2R C1RL PIK3CD CD82 ZNF408 HEBP1 ITM2A CCT3 RAD51AP1 FGD1 CFLAR NFKBID ZNF75A SEC22C
GRPEL1 SRA1 ATP5MC2 SZRD1 TMEM184C DKC1 MAGEA3 TP53I11 HIST1H3B CDK2AP2 RNF187 HS1BP3 VMA12 FASTK MANEAL NIPAL1 MYSM1 ERI1 IFT70B NQO2 DTNBP1 OR51B4 TENT5A EXPH5 DECR2
UROD FAXDC2 GALNT13 STAG2 MKI67 LSM6 PLEKHB2 ZNF41 ARMC7 RPL22 MYNN RPL15 ZFAT SLC25A2 DDX3X ADA EXD2 USP19 ZNF726 MRPL28 ATF5 AK2 CYP1B1 AREL1 FAS
TMEM184A DNAJC9 CLDN7 BNIP3L DUSP22 MTHFS NOPCHAP1 SYNPO ZNF772 RNPEPL1 ZNF552 LGALS3 PPARGC1A ADGRL1 SLC26A11 MED21 KLHL21 ITGB2 ALG11 EIF2B5 TMEM256 FDXR NTAN1 CAV2 FICD
GRAMD1C ITGB1 ZNF124 PTRHD1 JUN H3-3B SYMPK FMC1 RAD9A CXCL2 BABAM1 DEF8 TMEM70 CLDN12 TRIM59 NHLRC3 STOML2 NUP58 RBCK1 KCTD17 FHL2 PGCKA1 SLC45A3 PACC1 ZNF714
SVIP SLC25A25 MXD3 TOR3A JUNB PAF1 CLN6 RABIF ZBTB40 VCF1 CENPV SAR1B TNFRSF12A BNIP1 PLCL2 URI1 KCNT1 SMG9 RETSAT FIGN ETFBKMT MTPAP ANKEF1 ARPC5 ITGA3
CD226 ENTR1 DGUOK TPGS2 MYBBP1A SSR1 USP26 CA5B C2orf42 SLC39A8 WDR82 SLC25A12 RNF170 ZNF484 DVL2 TRMT61A EMP3

Targets supported by PAR-CLIP, qCLASH (2):
NOP58 RPS24

Targets supported by qCLASH (10):
- RPS29 (ribosomal protein S29)
- GCSH (glycine cleavage system protein H)
- SKP2 (S-phase kinase associated protein 2)
- ENSG00000268400
- GLTP (glycolipid transfer protein)
- SELENOS (selenoprotein S)
- SLC35D2 (solute carrier family 35 member D2)
- GANC (glucosidase alpha, neutral C)
- SUMF1 (sulfatase modifying factor 1)
- SHKBP1 (SH3KBP1 binding protein 1)
